Organism: Danio rerio
Source: FishEnrichr library GO Biological Process 2018
Set type: genes annotated to a Gene Ontology biological process

Genes (41):
pmaip1 ccnj ccnjl wnt4b ccni2 ccne1 cdc14b ccno ube2ib ccnd3 ccsapb ccni ccng2 si:ch211-152f23 ccnb2 fbxo5 si:ch211-132b12 mcl1a ccnd2b ccnd2a mcl1b cdkn1ba ccnf ewsr1a pdcd2
gnl2 cdc14aa fbxo43 ccnb3 pebp1 ccna2 ccng1 ccna1 swap70b cdkn1bb cdc14ab ccne2 ccnb1 gnl3 bora ccnd1

Gene set: regulation of mitotic nuclear division (GO:0007088)
